# PAX6 (paired box 6)

Organism: Homo sapiens
Source: ChEA3 tissue library, prostate
Content: genes co-expressed with the factor in samples of this tissue

Co-expressed genes (300):
SAR1A, TNNT1, FUT8, DNAJC9, DPF3, SEC24C, ZNF281, COL13A1, CSTF2T, IGF2BP2, TMEM156, CIT, FZD8, BRIP1, ZWINT, PSMD4P1, CHML, H2BC3, IQCJ, ICMT, SYT16, FOXA2, FBN2, SEMA3A, DCAF4,
POLR3A, GPX8, FAM149B1, INHBB, SART1, OXTR, TBC1D31, CAMK2G, DRAP1, KIF15, MYH15, PIGC, RAD18, APOBEC3C, CDC27, CABLES2, PPARG, RPE65, MB21D2, IGF2BP3, AC027612.6, ECD, DESI2, CDH2, NOG,
BRMS1, SHISA3, NTSR1, AP3M1, PRR11, POFUT4, ASAP1, ERGIC2, PARD3, PHACTR3, BUB1, CENPL, CALB1, SKP2, FMN2, P2RY2, VEPH1, DCAF13, SYT9, H2BC14, VSTM5, MROH3P, CCNY, KRT81, FOSL1,
H2BC18, CEP170, MTBP, DNAAF3, TNNI3, DUSP8P5, ADO, TRMT6, SUMO3, GRPR, CCDC43, VCL, OPRL1, MARK2P11, MYRF, DSTNP1, BNIP3P4, MTERF3, SRGN, NRP1, H2BC7, KNL1, NDST2, MUC7, PCDHA12,
KIF18A, DRGX, CUL2, GALNT6, RNF182, RP11-281P11.1, PSEN1, NRBF2, POLA2, TASOR, RP11-460B17.1, H3C3, SIPA1L1, COMMD3-BMI1, FOXL1, MIS18BP1, SULF2, SNAPC1, NEFL, TAF2, MSH2, SH3BP5L, B3GALNT1, CDKN3, CYRIB,
TRIM9, FBXO5, FANCM, PTDSS1, KIF14, IKBKE, CORO1C, LIN9, CISD1, DNA2, INTS13, GBX2, CEP128, SAMD8, C12orf56, ANLN, NIN, GAS2L3, ABLIM3, SLCO4A1, OPN3, KAT6B, IQGAP3, TOP1MT, GPR39,
KIAA0586, LOXL2, KIAA1549L, SNRPD1, EXT1, H2AC12, ERCC2, PTK2, BORCS8-MEF2B, NAA30, SPIRE1, INCENP, RP4-742C19.12, VTI1B, PDE1C, ADGRE5, MRPL43, ABCG4, DKK1, CDC27P1, CFAP20DC, RIN1, ARHGAP11B, OIT3, INSYN2B,
STX1A, CCT4, PRR20C, NCAPH, NEU2, TRBV10-3, SIRPB3P, LOXL1, ZNF248, PODXL, H2BC12, SPATS2L, SMURF2, RGS7, ALKBH8, GNPAT, DCBLD2, POLD3, TRBVA, FAR2, CNTNAP3, EIF1AD, ZNF280C, ETV5, SFTPD,
NES, H2BC26, CENPF, ZFYVE1, LAPTM4B, HYLS1, ZNF71, MIS18A, COX16, SCN8A, SLC35F2, ASPM, TMT1B, SPINDOC, BCAR3, ZNF365, PRPF31, EPB41L3, CLTRN, FNTB, DDB1, CHCHD1, LINGO2, CLIP2, RTL8B,
CLSPN, CTD-2557P19.4, NIPA1, ABI3BP, ODAD2, H2AC8, EPHA2, H2BC4, RBBP5, AL356053.1, ZNF672, H2BC13, ASAH2, NME2, NUP85, DUSP12, TAF1A, ZFYVE26, GRN, RAD21, RP11-428P16.2, CENPI, TEAD2, ABCA13, ZFP91-CNTF,
GSDMD, VAMP4, RTKN2, SUCO, COTL1, SCGB3A2, EVA1A, CTNNBL1, SKA2, EIF3CL, HELLS, COG2, MCM8, ZNF496, C1GALT1, SOCS4, TRBV12-4, CIP2A, ASF1B, PLCB3, FCHSD2, APCDD1L, C13orf42, TRMT5, CWF19L1,
KIF7, ERCC6, THAP12, TBC1D23, EXO1, CHRAC1, ADAM19, RP11-275A14.1, DEK, WASHC2A, AKAP12, TRHDE, RP11-794P6.2, TRBV8-2, PLS3, NDUFA11, CLMP, ALCAM, DECR1, TGFB1, PCGF6, NF2, KRT8P26, LAMP3, CRTAP
